RB1
Homo sapiens, miEAA, NPInter mature

microRNAs (94):
- hsa-miR-1225-3p
- hsa-miR-369-3p
- hsa-miR-100-5p
- hsa-miR-525-3p
- hsa-miR-483-3p
- hsa-miR-3143
- hsa-miR-495-3p
- hsa-miR-3187-3p
- hsa-miR-4257
- hsa-miR-141-3p
- hsa-miR-2052
- hsa-miR-2115-3p
- hsa-miR-1179
- hsa-miR-3180-3p
- hsa-miR-129-2-3p
- hsa-miR-643
- hsa-miR-520a-3p
- hsa-miR-2054
- hsa-miR-1226-3p
- hsa-miR-3160-3p
- hsa-miR-145-3p
- hsa-miR-302d-3p
- hsa-miR-3115
- hsa-miR-575
- hsa-miR-573
- hsa-miR-1197
- hsa-miR-103b
- hsa-miR-26b-3p
- hsa-miR-378a-3p
- hsa-miR-452-3p
- hsa-miR-376c-3p
- hsa-miR-587
- hsa-miR-611
- hsa-miR-490-3p
- hsa-miR-1236-3p
- hsa-miR-661
- hsa-miR-140-3p
- hsa-miR-494-3p
- hsa-miR-148a-3p
- hsa-miR-517-5p
- hsa-miR-539-5p
- hsa-miR-302b-3p
- hsa-miR-203a-3p
- hsa-miR-577
- hsa-miR-19b-2-5p
- hsa-miR-200a-3p
- hsa-miR-422a
- hsa-miR-374a-3p
- hsa-miR-641
- hsa-miR-128-3p
- hsa-miR-609
- hsa-miR-4256
- hsa-miR-548u
- hsa-miR-3153
- hsa-miR-4310
- hsa-miR-197-3p
- hsa-miR-517b-3p
- hsa-miR-1202
- hsa-miR-466
- hsa-miR-1207-3p
- hsa-miR-4324
- hsa-miR-143-3p
- hsa-miR-551b-3p
- hsa-miR-605-5p
- hsa-miR-127-3p
- hsa-miR-488-3p
- hsa-miR-3136-5p
- hsa-miR-4307
- hsa-miR-19a-3p
- hsa-miR-1269a
- hsa-miR-579-3p
- hsa-miR-548s
- hsa-miR-557
- hsa-miR-570-3p
- hsa-miR-3140-3p
- hsa-miR-194-5p
- hsa-miR-7-2-3p
- hsa-miR-34b-3p
- hsa-miR-378b
- hsa-miR-1276
- hsa-miR-507
- hsa-miR-136-3p
- hsa-miR-1200
- hsa-miR-517c-3p
- hsa-miR-759
- hsa-miR-149-3p
- hsa-miR-3121-3p
- hsa-miR-378c
- hsa-miR-19b-1-5p
- hsa-miR-3173-3p
- hsa-miR-568
- hsa-miR-646
- hsa-miR-410-3p
- hsa-miR-4325
